MUC3A
Homo sapiens, Harmonizome dataset Pathway Commons Protein-Protein Interactions

mucin 3A, cell surface associated. The mucin genes encode epithelial glycoproteins, some of which are secreted and some membrane bound. Each of the genes contains at least one large domain of tandemly repeated sequence that encodes the peptide sequence rich in serine and/or threonine residues, which carries most of the O-linked glycosylation (Gendler and Spicer, 1995 [PubMed 7778880]).[supplied by OMIM, Aug 2008] (NCBI Entrez Gene Database, 4584)

Link: http://www.ncbi.nlm.nih.gov/gene/4584
Set type: interacting protein
Association: protein-protein associations from low-throughput or high-throughput protein-protein interaction data
Measurement: association by data aggregation

Genes (356):
CTBP1, CBFB, H3-3A, NOMO2, PLA2G4A, FOXC2, IMMT, ADAMTS20, TPP1, ABRA, POLR3A, CFAP91, UBA1, FASTKD1, NPR1, QTGAL, TRAP1, DYNC1LI1, EXOSC1, NCOR2, KANK2, ETV6, KIF12, ALPK3, HSD17B4,
GALNT16, MAX, RPS27L, C1GALT1C1, POP4, HOXB5, SETX, DUSP15, HK1, CYBA, SHE, CENPV, H1-1, HOXA10, ARID4B, GTF3C4, GALNT15, RUNX2, PITX2, ZNF354B, SGO2, CNTN5, ST6GALNAC3, GPR158, DDX47,
KALRN, DIP2B, PADI2, GALNT7, GALNT5, ARG1, TXN, B3GNT7, ELFN1, CEP170, RPL26L1, TUBB6, AHNAK, PFDN2, ACACA, TENM2, WIPF1, EPC1, ST3GAL4, GALNT13, ZBTB18, LOX, XYLT1, TMPRSS11A, ANLN,
SIPA1L3, CDC26, ST6GALNAC6, ETV3, CROCC, GCNT1, SAMD9L, RAG1, CFL1, BAHCC1, BRD10, SERPINH1, ABCA1, BPTF, TUBA4A, MRPL14, ATP6V1D, ZC3H7B, CNOT11, AJAP1, ZBTB40, NAV3, MRGBP, FRMD6, GALNT6,
SDF4, RPRD2, TNS2, CKAP4, NFIL3, RUNX1, MAGEB10, B3GNT4, PSMC1, KIF20B, RBFOX2, HNRNPC, MFHAS1, ZZEF1, AHNAK2, FLNA, LCN12, CPSF2, PLOD2, ATP5F1C, RBM10, SNRPF, RALGAPA1, DDX24, DPM1,
MATN4, MED12L, HADHB, TNPO1, TRPM1, IL1B, EHHADH, GALNT10, CTR9, WDFY3, SHANK2, LRP1B, SPATA31H1, PPP2R3B, RAD50, GCNT7, LGALS7B, FRMPD4, CALD1, USP48, PALD1, FAF2, CSMD2, CLEC11A, CNOT4,
B3GNT8, INSM1, MIB1, CDV3, ERBIN, OPHN1, TRRAP, SLC25A10, GALNT2, SUCLG2, DENND6B, UQCRFS1, PSMD2, AIFM2, B4GALT6, NPC1L1, OTUD4, MCM4, FZR1, RFX7, B3GNT3, ADNP, ST3GAL1, UBA52, SMC6,
BICRA, FZD10, TPH1, SEC11C, POLG, PPIP5K2, KCNG3, SBNO2, GALNT18, KIAA0319, C1GALT1, BRWD1, HIRA, PGD, SUCLG1, MAP1A, EP400, SMYD4, QPCTL, MAGI1, TNFRSF18, PDLIM4, GCNT4, NRDC, RIMS2,
DNAJB12, GALNT14, SNRPD2, RBM39, ZNF586, TRAK1, PRR11, PKM, ARFGAP1, TUFM, ERP44, RRP1B, USP36, C4A, PREX2, PTBP1, PRRC2A, LBX2, MAP3K5, TNR, IGF2BP2, TAF2, GABRR1, SYNE1, JUN,
PSMA3, B3GNT2, CALCOCO2, USP10, CACNA1G, PHF20, KMT2A, B3GNT6, ARID5B, BUB1, CHAF1B, ITGAL, SMTN, DIRAS2, HSPB1, PHF6, CAVIN3, MYO18A, ZNF740, GALNTL5, DHX58, CYP2U1, GALNT1, FN1, MCTP2,
LGALS1, CDK5RAP2, MUC5AC, MYO1D, MRTFA, TUBB3, NUP98, GALNT8, UBTF, CCM2L, PCBP2, RPP30, B4GALT5, MYC, KARS1, TBL2, OBSCN, TMEM131L, FAM117B, MAP3K1, ZNF703, RAB11FIP5, GFPT1, SDHA, FANCM,
MAP3K7, IL16, SACS, NCOR1, FERMT3, GALNTL6, GCNT2P1, XKRX, KLF10, CEP55, ACTC1, H2AZ1, ATM, ABCB1, CSF1, PPA2, SNX19, GALNT12, GALNT3, CDC42EP1, DENND3, CLSTN1, TEX2, GALNT17, LUZP1,
PRG4, ZFHX3, NAIP, ZC3H18, FOSL2, PML, NPTX2, DDX51, ST3GAL3, DYNLRB1, AGK, SH3RF1, ZNF106, B3GNT9, ATP5PO, RPS16, TRABD2A, AP4B1, H2BC14, YAF2, AGPAT1, B3GNT5, ST6GALNAC4, ABCA9, PDS5B,
MIDEAS, ST3GAL2, PLEKHH1, DACT1, TDG, RBFA, H2AC4, HCFC2, GEMIN5, ST6GALNAC2, GSK3B, LIMS1, SMARCA5, MCF2L2, PRKAR1B, RRM1, GALNT9, MAP7D1, DNAH8, RPS2, GALNT11, MAST4, PDHA2, RPS21, ZNF541,
ACACB, ST6GAL1, GCNT3, MTRF1, GALNT4, SQOR
